Organism: Mus musculus
Source: UniBind robust binding sites (part 4 of 6)
Method: ChIP-seq peaks with a well-placed motif match, within 1000 bases of a transcription start site; from most of the collection's experiments

Genes with a site, most supported first, continued:
Aebp2, Gm44013, Pde3a, ENSMUSG00000100707, Pyroxd1, Kcnj8, Abcc9, Cmas, St8sia1, Etnk1, 4930579D09Rik, Gm43909, Bhlhe41, Tmtc1, Caprin2, Sinhcaf, ENSMUSG00000085355, Ndufa3, Leng1, Gm15929, Tsen34, Mboat7, Ttyh1, 9430041J12Rik, Leng9,
Cdc42ep5, Rdh13, Gm15494, Ppp1r12c, Tnnt1, Ppp6r1, Gm44878, Hspbp1, Brsk1, Cox6b2, Il11, Tmem238, Isoc2b, Gm44983, Zfp628, Zfp579, Fiz1, Zfp524, Gm44973, Zfp865, Zfp784, Zfp580, ENSMUSG00000109549, Ccdc106, Gm15510,
U2af2, Gm45133, Epn1, Zfp787, Gm45841, Gm36371, Zfp444, Zfp667, Zfp583, ENSMUSG00000109080, Zfp582, Zfp78, Clcn4, Mir5620, Zfp551, Zscan18, Rps5, Rnf225, Zfp324, Zfp446, Zbtb45, Trim28, Ube2m, Mzf1, Nlrp5-ps,
Crxos, Selenow, Ehd2, ENSMUSG00000109984, Bicra, Napa, Meis3, Dhx34, Inafm1, Ccdc9, Bbc3, Tmem160, Arhgap35, Gm29443, Ap2s1, Slc1a5, Strn4, Fkrp, Dact3, 9330104G04Rik, Gng8, ENSMUSG00000108671, Ptgir, Calm3, Pnma8b,
Ppp5c, Hif3a, ENSMUSG00000108807, Mill2, Pglyrp1, Ccdc61, Nova2, Mypop, ENSMUSG00000086533, Sympk, Foxa3, Mir3100, Six5, Meiosin, Fbxo46, Qpctl, Snrpd2, Eml2, Mir330, Gpr4, Rtn2, Fosb, ENSMUSG00000108854, Polr1g, Ppp1r13l,
Klc3, Mark4, Trappc6a, Bloc1s3, Ppp1r37, Gemin7, Zfp296, Clasrp, Relb, Apoc1, Apoe, Gm45114, Bcam, Gm26600, Cblc, Gm16174, Bcl3, Gm44658, Gm19345, Gm44659, Pvr, ENSMUSG00000090075, Rpl7a-ps8, Zfp180, Zfp112,
Zfp114, Tescl, Smg9, Plaur, Zfp428, Pinlyp, Xrcc1, Phldb3, Lypd3, ENSMUSG00000097215, Dmrtc2, Lypd4, Arhgef1, Gm44970, Rabac1, Grik5, Zfp574, Pou2f2, Dedd2, Zfp526, Gsk3a, Cic, Pafah1b3, Prr19, Tmem145,
Megf8, 4732471J01Rik, Lipe, Dmac2, B3gnt8, Bckdha, Exosc5, B9d2, Tgfb1, Cyp2s1, Gm46015, Egln2, Rab4b, Itpkc, Coq8b, Numbl, Ltbp4, Sptbn4, Gm44924, Sertad3, Sertad1, Prx, ENSMUSG00000087371, Pld3, 2310022A10Rik,
Ttc9b, Zfp607b, Fbl, ENSMUSG00000109015, Dyrk1b, Eid2, Timm50, Supt5, Rps16, ENSMUSG00000077711, Plekhg2, Zfp36, Gm44710, Gmfg, Samd4b, Lrfn1, Acp7, Fbxo27, Fbxo17, Gm44702, Ech1, Capn12, Actn4, Map4k1, Eif3k,
Rasgrp4, Gm16282, Fam98c, ENSMUSG00000099098, Ggn, Spred3, Psmd8, Catsperg1, Kcnk6, 2200002D01Rik, Spint2, Ppp1r14a, Dpf1, Catsperg2, Zfp27, Mir7668, Zfp74, ENSMUSG00000063623, Zfp14, Zfp82, Zfp260, Zfp382, Cox7a1, Capns1, Gm26810,
1700020L13Rik, Wdr62, Lrfn3, Nfkbid, Aplp1, Nphs1, Kirrel2, Nphs1os, Arhgap33, Hspb6, Psenen, U2af1l4, Gm49396, Kmt2b, Mir3569, Cox6b1, Rbm42, Gm17077, Usf2, ENSMUSG00000097750, Lsr, Fam187b, Fxyd1, Hpn, Scn1b,
Gramd1a, Wtip, Uba2, Pdcd2l, Gpi1, Gm12758, ENSMUSG00000086526, Garre1, Lsm14a, ENSMUSG00000108732, ENSMUSG00000086631, Gm44837, Kctd15, Gm12781, Chst8, Pepd, Cebpa, Gm45091, Lrp3, Rhpn2, Slc7a9, Tdrd12, Nudt19, ENSMUSG00000097509, Ankrd27,
Rgs9bp, Dpy19l3, Zfp507, E130304I02Rik, Gm44806, Zfp536, Gm30684, Ccne1, 1600014C10Rik, Plekhf1, Pop4, Gm28453, ENSMUSG00000046372, Gm44573, Gm33989, ENSMUSG00000087914, Vstm2b, A230077H06Rik, ENSMUSG00000092191, Zfp715, Etfb, Etfbl, Iglon5, Zfp175, Zfp819,
Klk13, Klk10, Gm44707, Klk1b22, Klk1, 1700028J19Rik, 2410002F23Rik, Gm28496, Shank1, 1700008O03Rik, ENSMUSG00000108322, Emc10, Garin5a, Mir7053, Pold1, Nr1h2, Napsa, Kcnc3, ENSMUSG00000109491, Myh14, Izumo2, Vrk3, Zfp473, Atf5, ENSMUSG00000074141,
Nup62, Akt1s1, Mir707, Pnkp, Ptov1, Med25, ENSMUSG00000109198, Ap2a1, Cpt1c, Prmt1, Irf3, Bcl2l12, Scaf1, Rras, Rcn3, Gm45669, Mir150, ENSMUSG00000110279, Rps11, Rpl13a, Pth2, Kash5, Dkkl1, Tead2, Cd37,
Slc6a16, Trpm4, Ppfia3, Mtag2, Gm45619, Lin7b, Snrnp70, Kcna7, Ntf5, Lhb, Gys1, Ruvbl2, ENSMUSG00000076036, Bax, Tulp2, Plekha4, Ppp1r15a, Gm45564, Hsd17b14, Gm45437, Dbp, Sphk2, Rpl18, Sack1e, ENSMUSG00000003271,
Lmtk3, Cyth2, Gm45444, Grin2d, Kdelr1, Tmem143, Syngr4, Odad1, Nomo1, Kcnj11, Abcc8, ENSMUSG00000109962, Kcnc1, Sergef, Gtf2h1, Hps5, Ldha, Uevld, Ptpn5, Zdhhc13, E2f8, Gm2788, Nav2, Prmt3, Nell1,
Svip, Cyfip1, Nipa2, ENSMUSG00000087178, Nipa1, Herc2, Gm34121, Gabrb3, Atp10a, Ube3a, Gm38393, Snrpn, Snurf, Chrna7, Otud7a, 4930554H23Rik, Gm27252, Gm45052, Gm44722, Mtmr10, Gm45212, Apba2, Nsmce3, Tjp1, Tars3,
Tm2d3, Lrrk1, Aldh1a3, Lrrc28, 4833412C05Rik, Gm39027, Igf1r, Pgpep1l, Fam169b, ENSMUSG00000086628, Gm29683, Gm44688, 1700011C11Rik, Mctp2, Rgma, A730056A06Rik, Gm44686, Fam174b, ENSMUSG00000091890, St8sia2, Slco3a1, Sv2b, 1500012K07Rik, Akap13, Klhl25,
ENSMUSG00000059146, ENSMUSG00000052629, Det1, ENSMUSG00000108791, Aen, Acan, Gm26633, Mfge8, Gm44639, ENSMUSG00000108460, Fanci, Mir9-3hg, Mir9-3, ENSMUSG00000108616, Gm45169, Ticrr, LOC118567517, Kif7, Pex11a, Wdr93, Anpep, Arpin, Zfp710, Cib1, Gdpgp1,
ENSMUSG00000082954, Ttll13, Ngrn, Vps33b, Prc1, Unc45a, Man2a2, Fes, Furin, Blm, Sec11a, Zfp592, Gm44899, Cpeb1, Ap3b2, 2900076A07Rik, ENSMUSG00000109194, Ramac, 3110040N11Rik, Gm45845, Gm45016, Btbd1, Tm6sf1, Efl1, Saxo2,
Mesd, Gm49493, Zfand6, 2610206C17Rik, Nox4, Ctsc, Tmem135, Gm44995, Fzd4, Prss23, Hikeshi, Eed, E230029C05Rik, Picalm, 2310010J17Rik, Ccdc83, Tmem126a, Gm44907, Tmem126b, Ccdc90b, Ankrd42, Gm37008, Pcf11, Ddias, Prcp,
Tenm4, Nars2, C230038L03Rik, Gab2, Usp35, Kctd21, Kctd14, Ints4, Rsf1, Aamdc, ENSMUSG00000108405, Gm45186, Aqp11, Pak1, Capn5, ENSMUSG00000097749, Acer3, Tsku, Lrrc32, Emsy, Thap12, ENSMUSG00000086477, Wnt11, Uvrag, Gm45185,
Serpinh1, Gdpd5, Rps3, Snord15a, Arrb1, ENSMUSG00000097974, Tpbgl, Neu3, Rnf169, Pold3, Pgm2l1, Gm34821, Ppme1, C2cd3, Ucp2, Coa4, Mrpl48, Rab6a, Fam168a, Arhgef17, P2ry2, Fchsd2, Atg16l2, Stard10, Arap1,
ENSMUSG00000110239, Gm45548, ENSMUSG00000110195, Clpb, Phox2a, Folr1, Anapc15, Lamtor1, Tomt, Lrrc51, Numa1, Xntrpc, Rnf121, Xndc1, Art5, Pgap2, Nup98, Rhog, Stim1, Gm45399, Trim68, Trim6, Trim34a, Fhip1b, Gm45885,
Cavin3, Gm45667, Smpd1, Apbb1, Trim3, Arfip2, ENSMUSG00000089847, Gm45799, Rrp8, Ilk, Taf10, Dchs1, Mrpl17, ENSMUSG00000057215, Syt9, Ppfibp2, Cyb5r2, Stk33, 1700095J03Rik, Trim66, Akip1, BC051019, Tmem9b, 4930431P19Rik, Nrip3,
Scube2, Dennd5a, Tmem41b, 1600010M07Rik, Zfp143, ENSMUSG00000073867, Wee1, Swap70, Sbf2, Ampd3, Eif4g2, Zbed5-ps, Usp47, Mical2, Parva, ENSMUSG00000085049, Tead1, ENSMUSG00000085945, Bmal1, Rras2, Copb1, Psma1, Cyp2r1, Insc, ENSMUSG00000030664,
Sox6, Plekha7, Snord14a, Rps13, Gm44777, Pik3c2a, ENSMUSG00000108461, Xylt1, Rps15a, Smg1, 4930583K01Rik, Syt17, Itpripl2, Coq7, Tmc7, Tmc5, Vps35l, ENSMUSG00000108979, Knop1, Iqck, Gpr139, Lyrm1, Dcun1d3, Ldaf1, ENSMUSG00000109445,
Crym, Uqcrc2, Gm45112, Slc68a2, Cdr2, Scnn1b, Gga2, Ubfd1, Ears2, Dctn5, Palb2, Plk1, ENSMUSG00000086942, Gm44746, Cacng3, Rbbp6, ENSMUSG00000108452, Gm45847, Gm45846, Slc5a11, Arhgap17, Lcmt1, Zkscan2, Hs3st4, Gm27040,
Gm30717, Il4ra, Il21r, Katnip, Gtf3c1, Xpo6, Sbk1, Rabep2, Sh2b1, Tufm, Atxn2l, Cln3, Gm44855, Mapk3, Gdpd3, Ypel3, ENSMUSG00000055323, Ppp4c, Aldoa, Gm57854, Doc2a, Taok2, Tmem219, Cdipt, Cdiptos,
Mvp, Pagr1a, Pagr1b, Prrt2, Maz, Kif22, Qprt, Spn, Mylpf, Tbc1d10b, ENSMUSG00000000486, Zfp553, Zfp771, Zfp768, Zfp747, Zfp764l1, Zfp764, Zfp688, Zfp689, B130055M24Rik, Prr14, Srcap, 1700008J07Rik, Phkg2, Gm28198,
Rnf40, Cfap119, Gm39090, Bcl7c, Mir762, Ctf1, Fbxl19, Orai3, Setd1a, Stx1b, Zfp668, Gm21974, Vkorc1, Kat8, Prss8, Fus, Pycard, Gm45205, Trim72, ENSMUSG00000087530, Zfp696, Tgfb1i1, Mir3103, Rusf1, Rgs10,
Bag3, Inpp5f, Gm43580, Gm44674, Mcmbp, Fgfr2, Ate1, Tacc2, Plekha1, ENSMUSG00000086108, Htra1, Pstk, Hmx3, Cpxm2, Gm15677, Chst15, Oat, Nkx1-2, Lhpp, Abraxas2, ENSMUSG00000110282, Ctbp2, Edrf1, Uros, Bccip,
Dhx32, Fank1, Dock1, Insyn2a, ENSMUSG00000109598, Ptpre, Mki67, Mgmt, 9430038I01Rik, Glrx3, Tcerg1l, Bnip3, Jakmip3, Dpysl4, Stk32c, Lrrc27, Gm45328, Pwwp2b, ENSMUSG00000110115, Inpp5a, Nkx6-2, Utf1, Spef1l, Zfp511, Tubgcp2,
Echs1, Paox, Urah, Sirt3, Psmd13, Ifitm5, Gm45717, Ifitm1, B4galnt4, Pkp3, Sigirr, Ptdss2, Rnh1, Hras, Lrrc56, Phrf1, Sct, Tmem80, Deaf1, Eps8l2, Taldo1, Gatd1, Slc25a22, Pidd1, Rplp2,
Pnpla2, Cd151, Gm10575, Tspan4, Polr2l, Ap2a2, Tollip, Brsk2, Mob2, Ctsd, Syt8, Prr33, Mrpl23, Nctc1, Igf2, Igf2os, Tspan32os, Cd81, R74862, Tssc4, Kcnq1, Gm38321, Kcnq1ot1, Gm37364, Gm44732,
Cdkn1c, Slc67a1, Phlda2, Cars1, ENSMUSG00000086828, Tnfrsf22, Osbpl5, Nadsyn1, Dhcr7, Shank2, Cttn, Gm14376, Ppfia1, Fadd, Ano1, Fgf3, Fgf4, Fgf15, LTO1, Bc1, Arhgef18, Zfp358, Mcoln1, Pnpla6, Rps23rg1,
Camsap3, Xab2, Pet100, Fcor, Gm39121, Trappc5, Gm45231, Prr36, Lrrc8e, Map2k7, Gm49320, Snapc2, Ctxn1, Ccl25, Elavl1, Cers4, Gm45075, Arglu1, Mir7654, Lig4, Abhd13, Col4a1, Col4a2, ENSMUSG00000096957, Rab20,
Naxd, Cars2, Arhgef7, ENSMUSG00000109582, Tubgcp3, 4931415C17Rik, Atp11a, Mcf2l, ENSMUSG00000086770, Mir9768, Cul4a, Pcid2, Lamp1, Grtp1, ENSMUSG00000099338, Gas6, Rasa3, Cdc16, Champ1, Fbxo25, Tdrp, Cln8, Arhgef10, Csmd1, Mcph1,
Agpat5, Gm45770, Gm10060, Gm21769, 6820431F20Rik, 2610005L07Rik, Atp7b, Alg11, Nek3, Vps36, Thsd1, Slc25a15, 1810012K16Rik, Smim19, Slc20a2, Vdac3, Polb, Ap3m2, ENSMUSG00000054822, Kat6a, Gpat4, ENSMUSG00000103925, Gins4, Golga7, Gm45412,
Sfrp1, Gm45164, Adam5, Adam9, Tm2d2, Plekha2, ENSMUSG00000110148, Fgfr1, Nsd3, Ddhd2, Gm17484, Hgsnat, Pomk, Fnta, Rnf170, Hook3, Gm45692, Zfp703, Gm45371, Plpbp, ENSMUSG00000091154, Adgra2, Rab11fip1, Adrb3, Unc5d,
Nrg1, Wrn, Purg, Ppp2cb, Gsr, Gtf2e2, ENSMUSG00000049476, Rbpms, Dctn6, Leprotl1, Saraf, Dusp4, Tnks, ENSMUSG00000054247, Ppp1r3b, Gm45469, Eri1, Mfhas1, Cldn23, Prag1, Gm38414, Dlc1, Tusc3, Fgf20, Micu3,
Mir7666, Zdhhc2, Vps37a, Cnot7, Mtmr7, Slc7a2, Mtus1, Triml2, Zfp42, Fat1, ENSMUSG00000110409, AY512931, Ccdc110, Ufsp2, Cfap96, Lrp2bp, Ankrd37, Snx25, Gm15634, Cfap97, Acsl1, Cenpu, Casp3, Primpol, Irf2,
Gm16675, Stox2, Ing2, ENSMUSG00000074357, Cdkn2aip, E030037K01Rik, Wwc2, Dctd, Tenm3, ENSMUSG00000100706, 1190028D05Rik, Spcs3, Wdr17, Hmgb2, Galnt7, ENSMUSG00000110289, Nek1, Sh3rf1, Palld, Msmo1, Klhl2, Tmem192, Gm45242, Apela, Gm45886,
Marchf1, Tma16, Naf1, Csgalnact1, Atp6v1b2, Slc18a1, Lzts1, Gm25661, Zfp868, Zfp963, Zfp866, Gm20422, Atp13a1, Gmip, Lpar2, Tssk6, Ndufa13, Yjefn3, Nr2c2ap, Tmem161a, Slc25a42, Homer3, ENSMUSG00000087408, ENSMUSG00000109523, Upf1,
Crtc1, Klhl26, ENSMUSG00000110052, Crlf1, Rex1bd, Uba52, Kxd1, Fkbp8, Ell, Isyna1, Ssbp4, Gm45546, Pgpep1, Lsm4, Mpv17l2, Ifi30, ENSMUSG00000110575, Mast3, Kcnn1, ENSMUSG00000020887, Ccdc124, Rpl18a, ENSMUSG00000101854, Gm35256, Myo9b,
Haus8, Use1, Ocel1, Nr2f6, Ankle1, Abhd8, Mrpl34, Dda1, Ano8, Bst2, Mvb12a, Tmem221, Slc27a1, Colgalt1, Unc13a, Jak3, Zfp882, Zfp617, Rab8a, Gm16091, Klf2, Eps15l1, Gm45779, Cherp, Slc35e1,
ENSMUSG00000097000, Smim7, Tmem38a, Sin3b, Large1, Hmgxb4, Tom1, Gm45822, Rasd2, Nr3c2, Arhgap10, ENSMUSG00000097882, Prmt9, Tmem184c, Pou4f2, Slc10a7, Rbmxl1, Mmaa, ENSMUSG00000097174, Otud4, Anapc10, Abce1, Hhip, Gab1, ENSMUSG00000109587,
Il15, Tbc1d9, ENSMUSG00000074228, Elmod2, Clgn, Scoc, Pkn1, Ddx39a, Mir1668, Adgrl1, Asf1b, Gm10644, Prkaca, Samd1, 1700067K01Rik, Mir8111, Palm3, Rfx1, C330011M18Rik, Dcaf15, Brme1, Cc2d1a, Gm26887, Mri1, Yju2b,
Cacna1a, Nacc1, Trmt1, Nfix, Calr, ENSMUSG00000087685, Syce2, Mast1, Rnaseh2a, Prdx2, Thsd8, ENSMUSG00000118643, Junb, Hook2, Best2, Trir, Tnpo2, Fbxw9, A230103J11Rik, Dhps, Wdr83, Wdr83os, Zfp791, 4921524J17Rik, 1700051O22Rik,
Gpt2, Dnaja2, Neto2, Mir8109, Itfg1, Phkb, Lonp2, N4bp1, ENSMUSG00000098434, Cbln1, Gm2694, Heatr3, ENSMUSG00000055968, Mir7071, Tent4b, Nkd1, Nod2, Cyld, Tox3, Chd9, Gm45640, Gm6658, Rpgrip1l, Fto, Irx3,
ENSMUSG00000046413, Crnde, Irx5, Mmp2, Lpcat2, Gnao1, Gm30606, Amfr, Bbs2, Mt4, Mt2, Gm45774, Mt1, ENSMUSG00000110524, Nup93, Gm15890, Psme3ip1, Rspry1, Arl2bp, Cx3cl1, Dok4, Ccdc102a, Adgrg5, Adgrg1, Usb1,
Zfp319, Mmp15, Cfap20, Csnk2a2, Cfap263, Gm31518, Gins3, Ndrg4, Setd6, Cnot1, 4930513N10Rik, ENSMUSG00000110489, ENSMUSG00000110661, Got2, Gm29682, Bean1, Cklf, Cmtm3, Cmtm4, Dync1li2, ENSMUSG00000110630, Terb1, Ca7, Ciao2b, Cbfb,
Phaf1, B3gnt9, Tradd, Fbxl8, Hsf4, Matcap1, ENSMUSG00000110611, Exoc3l, Elmo3, Tmem208, Fbxl9, Fhod1, Slc9a5, Kctd19, Lrrc36, Tppp3, Zdhhc1, Hsd11b2, Ripor1, Ctcf, Carmil2, Pard6a, Acd, Enkd1, 4933405L10Rik,
Gfod2, Thap11, Pskh1, Slc12a4, Gm45752, Dus2, Ddx28, Nfatc3, Esrp2, 1810019D21Rik, Pla2g15, Slc7a6, Slc7a6os, Prmt7, Smpd3, Cdh3, Cdh1, Has3, Chtf8, Utp4, Derpc, Sntb2, Vps4a, Gm16208, Pdf,
Cog8, Nip7, Nfat5, Zfhx3, Ist1, Zfp821, Atxn1l, Ap1g1, Phlpp2, Gm17344, Marveld3, Zfp612, Cmtr2, Vac14, Mtss2, ENSMUSG00000090039, Il34, ENSMUSG00000085068, St3gal2, Ddx19a, Ddx19b, Aars1, Pdpr, ENSMUSG00000084808, Glg1,
Rfwd3, Fa2h, Wdr59, Znrf1, Bcar1, Cfdp1, Tmem170, Chst5, Tmem231, Gabarapl2, Adat1, Vat1l, Maf, Cdyl2, Cmc2, Cenpn, 1700030J22Rik, Gcsh, Gan, Cmip, Mir7078, Plcg2, ENSMUSG00000110494, Mphosph6, ENSMUSG00000074065,
Necab2, Slc38a8, Mbtps1, Dnaaf1, Hsdl1, Wfdc1, Klhl36, Usp10, ENSMUSG00000092329, 6430548M08Rik, Cibar2, Gm26971, Gins2, ENSMUSG00000097773, Clmb, Cox4i1, Emc8, Gm27021, Foxf1, ENSMUSG00000098560, Mthfsd, Fbxo31, Zcchc14, ENSMUSG00000097812, Slc7a5,
ENSMUSG00000074052, Zfpm1, Zc3h18, Cyba, Snai3, Rnf166, Ctu2, Gm26497, Piezo1, Cdt1, Aprt, Cbfa2t3, Acsf3, Gm39271, Gm45894, Spg7, Rpl13, ENSMUSG00000064450, Cpne7, Chmp1a, Spata33, Cdk10, Spata2l, Vps9d1, Zfp276,
Spire2, Afg3l1, Dbndd1, Rab4a, Ccsap, Nup133, Gm45890, Abcb10, Taf5l, Galnt2, Pgbd5, Cog2, 2310022B05Rik, Fam89a, Trim67, Fsaf1, Gnpat, Sprtn, Exoc8, Tsnax, Map10, Ntpcr, Kcnk1, Tarbp1, Irf2bp2,
Tomm20, Rbm34, Pard3, ENSMUSG00000075864, Gm45746, Gucy1a2, Kbtbd3, Aasdhppt, Msantd4, ENSMUSG00000110887, Birc2, Birc3, Yap1, Gm45494, Cfap300, Cep126, Arhgap42, Ccdc82, Maml2, Fam76b, Sesn3, Endod1, Amotl1, Piwil4, Fut4,
Mre11a, Ankrd49, Panx1, Bkgd, Taf1d, Cep295, Smco4, Slc36a4, Chordc1, Zfp558, Zfp560, ENSMUSG00000110910, Zfp26, Zfp266, Zfp846, Fbxl12, Ubl5, Olfm2, Col5a3, Shfl, Gm50491, Dnmt1, S1pr2, Icam1, Icam4,
Icam5, Mir1900, Gm47079, Gm26592, Zglp1, Raver1, ENSMUSG00000086016, ENSMUSG00000111497, Tyk2, Keap1, Atg4d, Gm39302, Ilf3, Qtrt1, Gm16853, Dnm2, Tmed1, Carm1, Yipf2, Timm29, Smarca4, Ldlr, ENSMUSG00000097155, Spc24, Kank2,
Mir7083, Angptl8, Ccdc159, Tmem205, Plppr2, Epor, Rgl3, Prkcsh, Odad3, Zfp653, Gm16845, Gm49318, Ecsit, Elof1, ENSMUSG00000111856, Acp5, Pigyl, Zfp809, Anln, Rp9, Bbs9, Tbx20, Eepd1, Acad8, Thyn1,
Vps26b, Ncapd3, Zbtb44, ENSMUSG00000111673, St14, Prdm10, 4930517E14Rik, Nfrkb, Gm8162, ENSMUSG00000111468, Tmem45b, Barx2, Kcnj5, Ets1, St3gal4, 4930581F22Rik, Dcps, Tirap, Srpra, Foxred1, Rpusd4, Sir2l1, Cdon, Hyls1, Pate2,
Chek1, Stt3a, Gm26787, Ei24, Gm48717, Robo4, Msantd2, Esam, Siae, Spa17, Tbrg1, Vwa5a, Zfp202, Scn3b, Gramd1b, Clmp, Gm16096, Hspa8, Gm48565, Bsx, Jhy, Ubash3b, Gm48740, Gm35835, Sc5d,
ENSMUSG00000076355, Grik4, Arhgef12, Tlcd5, Pou2f3, Oaf, D630033O11Rik, Nectin1, A030010E16Rik, Thy1, Usp2, Mcam, ENSMUSG00000097617, Cbl, Nlrx1, Abcg4, Hinfp, C2cd2l, Dpagt1, Hmbs, Vps11, Slc37a4, Rps25, Trappc4, Cenatac,
Gm47186, Foxr1, Upk2, Bcl9l, Gm47232, Phldb1, Arcn1, Tmem25, Gm48702, Mpzl2, Mpzl3, Gm48840, Scn4b, Fxyd6, Dscaml1, 4833428L15Rik, Pcsk7, Rnf214, Pafah1b2, Sik3, Bud13, ENSMUSG00000110864, 2900052N01Rik, Gm31816, Cadm1,
Rexo2, Zbtb16, Ttc12, Ncam1, Pts, Gm47077, Pih1d2, Nkapd1, Dlat, Dixdc1, Fdxacb1, Cfap68, Alg9, Ppp2r1b, Sik2, Mir34b, Mir34c, Arhgap20, Fdx1, Rdx, Zc3h12c, AI593442, Gm1715, Ddx10, Acat1,
Rab39a, Slc35f2, Elmod1, Tnfaip8l3, Cib2, Idh3a, Skic8, Crabp1, Hykk, Psma4, AY074887, Chrna5, Chrna3, Chrnb4, Ube2q2, Fbxo22, Nrg4, Etfa, Scaper, Gm7435, Rcn2, Pstpip1, Hmg20a, Peak1, Lingo1,
Snx33, Snupn, Ptpn9, Man2c1, Man2c1os, Prmt2ip, Ppcdc, Scamp5, Rpp25, Cox5a, Fam219b, ENSMUSG00000097445, Scamp2, Ulk3, Csk, Edc3, Clk3, Arid3b, Ubl7, Sema7a, ENSMUSG00000097604, Islr2, 1600029O15Rik, 4930461G14Rik, Cd276,
ENSMUSG00000103486, Hcn4, Neo1, Adpgk, Arih1, Hexa, Celf6, Parp6, Gramd2a, Myo9a, Senp8, ENSMUSG00000111147, B930092H01Rik, Tle3, Rplp1, Kif23, Paqr5, Anp32a, Coro2b, Fem1b, Cln6, Pias1, ENSMUSG00000094201, Skor1, Map2k5,
2300009A05Rik, Gm16759, Aagab, Iqch, Smad3, Gm36033, Smad6, Map2k1, Dis3l, Megf11, Rab11a, Dennd4a, Hacd3, Dpp8, Gm47350, Igdcc4, Igdcc3, Parp16, Clpx, Pdcd7, Rasl12, Spg21, Plekho2, Rbpms2, Oaz2,
Pclaf, Ppib, Snx22, Snx1, Dapk2, Fbxl22, Usp3, Aph1b, BC050972, Aph1c, Gm17098, Rab8b, Rps27l, Tpm1, Tln2, Rora, Anxa2, Mir3109, Bnip2, Gm28731, Gtf2a2, Fam81a, Ccnb2, Rnf111, Sltm,
Mindy2, Adam10, Cgnl1, Tcf12, Zfp280d, Gm27253, Tex9, Rfx7, 4930509E16Rik, Nedd4, Prtg, Pygo1, Gm44503, Dnaaf4, Ccpg1, Pierce2, Pigb, Pigbos1, Gm27186, Rsl24d1, Gm20649, Onecut1, Atosa, Arpp19, Myo5a,
Myo5c, Gnb5, ENSMUSG00000111348, Gm5366, Mapk6, 4933433G15Rik, Leo1, Tmod3, Tmod2, Lysmd2, Scg3, Hmgcll1, Gm26903, Sack1b, Gclc, Cilk1, ENSMUSG00000065037, C920006O11Rik, Dppa5a, Ooep, Ddx43, ENSMUSG00000090724, Slc17a5, Cd109, Cox7a2,
Cdc50a, 4930429F24Rik, Senp6, Htr1b, Mei4, Irak1bp1, Phip, Lca5, Sh3bgrl2, Ttk, Bckdhb, Gm36278, Tent5a, Ibtk, ENSMUSG00000103715, Tpbg, Dop1a, Rwdd2a, Pgm3, Me1, A330041J22Rik, Snap91, Cyb5r4, Mrap2, Gm37374,
Gm28231, Snx14, Syncrip, Snhg5, 9430037G07Rik, 9330159M07Rik, Gm26611, Minar1, Tmed3, Ankrd34c, Morf4l1, Adamts7, Tbc1d2b, Gm37477, Plscr1, Plod2, B430319G15Rik, Dipk2a, Chst2, Gm37805, U2surp, Gm28424, Pcolce2, Gm16127, ENSMUSG00000100825,
Trpc1, Pls1, Atr, 1700065D16Rik, Xrn1, ENSMUSG00000097777, Gk5, Tfdp2, Atp1b3, ENSMUSG00000056418, Rnf7, ENSMUSG00000101615, Rasa2, Zbtb38, Slc25a36, Clstn2, Gm37113, Prr23a2, Faim, Pik3cb, Cep70, Gm38327, Esyt3, Mras, Armc8,
Dzip1l, Sox14, Nck1, Slc35g2, Stag1, Pccb, Msl2, Ppp2r3a, ENSMUSG00000103026, Ky, Cep63, Anapc13, ENSMUSG00000099491, Amotl2, Gm47416, Slco2a1, Inhca, Topbp1, Cdv3, Dnajc13, Gm37563, Acp3, Gm28548, Cpne4, Nudt16,
Aste1, Nek11, Atp2c1, Wdr82, Mirlet7g, Ppm1m, Twf2, Alas1, Gm33564, Poc1a, Dusp7, Rpl29, Abhd14b, Abhd14a, Pcbp4, Gm28959, Gpr62, Parp3, Rrp9, Grm2, Tex264, Dcaf1, Rbm15b, Dock3, ENSMUSG00000092963,
Mapkapk3, Cish, Gm17040, Hemk1, 6430571L13Rik, Cacna2d2, Nprl2, Cyb561d2, Rassf1, ENSMUSG00000102300, Tusc2, Hyal2, Gm9917, Ifrd2, Gm16343, Gm38150, ENSMUSG00000102324, Gnai2, Slc38a3, Sema3f, Mst1r, Camkv, Gm37974, Inka1, Ip6k1,
4930535L15Rik, Rnf123, Apeh, Dag1, Gpx1, Gm37401, Usp4, 1700102P08Rik, Klhdc8b, Ccdc71, Usp19, Qars1, Qrich1, Impdh2, Gm49209, Slc25a20, Prkar2a, Ip6k2, Gm23034, Nckipsd, Gm37714, ENSMUSG00000103785, Celsr3, Slc26a6, Pfkfb4,
Gm38004, Shisa5, Ccdc51, Tma7, Plxnb1, Cdc25a, Dhx30, Smarcc1, Cspg5, Scap, Ptpn23, Kif9, Klhl18, Setd2, Nradd, Nbeal2, Pth1r, Prss44, Prss50, Lrrc2, Lrrfip2, Mlh1, Epm2aip1, Dclk3, Stac,
Ubp1, Gm47950, 4930520O04Rik, Crtap, Glb1, Tmppe, Trim71, Dync1li1, Cmtm6, Cmtm7, Cmtm8, Gpd1l, Osbpl10, Stt3b, Azi2, Cmc1, Gm17399, ENSMUSG00000098161, Gm33460, Ctdspl, Gm2415, Vill, Plcd1, Dlec1, Xylb,
Acvr2b, Scn5a, Wdr48, Gm2449, Gorasp1, Ttc21a, Csrnp1, Slc25a38, Mobp, Myrip, Eif1b, D830035M03Rik, Rpl14, ENSMUSG00000111533, Ctnnb1, Trak1, Sec22c, Ss18l2, Nktr, Zbtb47, ENSMUSG00000097820, Ccdc13, Higd1a, ENSMUSG00000111079, Pomgnt2,
ENSMUSG00000111873, Snrk, Ano10, Abhd5, 9530059O14Rik, Mir138-1, Gm47135, Topaz1, Tcaim, ENSMUSG00000097322, Zfp660, 1110059G10Rik, Kif15, Tmem42, Gm9856, Gm49323, Exosc7, Zdhhc3, Cdcp1, Tmem158, Lars2, Limd1, Sacm1l, Ccr9, Slc6a20a,
Gm17200, Lztfl1, Ppp2r3d, Usp27x, Gm14379, Syp, Plp2, Praf2, Otud5, Pcsk1n, Eras, Hdac6, Gata1, Wdr13, Rbm3, Rbm3os, Tbc1d25, Porcn, Xk, Bcor, Med14, Gm14634, AA414768, 5730405O15Rik, Usp9x,
Ddx3x, Fundc1, Kdm6a, Gm14636, Jade3, Uba1, Cdk16, Usp11, Uxt, A230072C01Rik, Klhl13, Gm14523, Dock11, Lonrf3, Pgrmc1, Slc25a43, Gm23613, Slc25a5, Steep1, Ube2a, Nkrf, Septin6, Ndufa1, Rnf113a1, ENSMUSG00000087390,
Xiap, Stag2, Gm37564, Smarca1, Xpnpep2, Zdhhc9, Bcorl1, Arhgap36, Igsf1, Rap2c, Mbnl3, Gpc4, Gpc3, ENSMUSG00000086173, ENSMUSG00000087365, Zfp36l3, Map7d3, Htatsf1, Fgf13, Mcf2, Atp11c, Ldoc1, Mtmr1, Cd99l2, Hmgb3,
Prrg3, Zfp185, Dusp9, Pdzd4, L1cam, Naa10, Mecp2, Flna, Rpl10, Dnase1l1, Atp6ap1, Gdi1, ENSMUSG00000015290, Slc10a3, Dkc1, Mpp1, ENSMUSG00000082244, F8, Fundc2, Tbl1x, Mageb16, Tmem47, Tab3, Nr0b1, Zfx,
Klhl15, Maged1, Arhgef9, Amer1, Msn, Yipf6, ENSMUSG00000073051, Eda, Slc7a3, Foxo4, Med12, Gjb1, Zmym3, Taf1, Cxcr3, ENSMUSG00000031325, Tsix, Rlim, Zdhhc15, Magt1, Pgk1, Itm2a, Chmp1b2, Tent5d, Rps6ka6,
Diaph2, Cenpi, Timm8a1, Armcx4, B230119M05Rik, Armcx1, Armcx6, Armcx2, Nxf2, Zmat1, Bhlhb9, Tceal8, Tceal9, Morf4l2, Slc25a53, Gm8061, Tbc1d8b, Ripply1, Rbm41, Acsl4, Tmem164, Amot, Fam120c, A230072E10Rik, Hsd17b10,
Ribc1, Smc1a, Kdm5c, Tspyl2, Gpr173, 3010001F23Rik, Shroom2, Mageh1, 9530051G07Rik, Foxr2, Klf8, Sat1, Prdx4, Ptchd1, Sms, ENSMUSG00000081222, Klhl34, Bclaf3, Sh3kbp1, Pdha1, Adgrg2, Scml2, Nhs, Rbbp7, Ctps2,
Ap1s2, Zrsr2, Siah1b, Pir, Piga, Ofd1, Trappc2, Tceanc, ENSMUSG00000087677, Gm1720, Tmsb4x, Hccs, Gm15246, Eif2s3y, Oprk1, Alkal1, Sntg1, ENSMUSG00000079671, Terf1, Rdh10, Gdap1, Kcnq5, Smap1, Khdrbs2, Imp4,
Vma22, ENSMUSG00000100280, Fam168b, Lman2l, Unc50, Coa5, Cracdl, Rev1, Npas2, Il1r1, Slc9a2, Pou3f3, ENSMUSG00000060424, Gm20646, ENSMUSG00000097063, Mrps9, ENSMUSG00000041878, Nck2, Poglut2, Bivm, Ercc5, Gulp1, Gm31812, Gls, Akap19,
ENSMUSG00000104310, Aox1, Orc2, Gm15834, Ndufb3, Hycc2, Casp8, Gm973, Ica1l, Wdr12, Platr12, Ccnyl1, 2810408I11Rik, Cryge, Kansl1l, Ikzf2, Spag16, Tmem169, Pecr, Marchf4, ENSMUSG00000100444, Rnf25, Stk36, Ttll4, Cnppd1,
Retreg2, Ap1s3, Mrpl44, Dock10, Rhbdd1, Col4a4, Col4a3, Sphkap, A630001G21Rik, 2810459M11Rik, ENSMUSG00000087538, ENSMUSG00000101328, Pde6d, Cops7b, Nppc, Gm37447, Akp-ps1, Gm19582, Usp40, Ugt1a5, ENSMUSG00000100908, Gbx2, Drc11, 4930434B07Rik, ENSMUSG00000103292,
Rab17, Klhl30, ENSMUSG00000101705, Gm29100, Gm29099, ENSMUSG00000101522, Rnpepl1, 5033417F24Rik, Kif1a, Pam, Bcl2, Vps4b, Cdh7, Cntnap5a, Gm17916, Gm28882, Inhbb, Sctr, Dbi, 3110009E18Rik, C1ql2, En1, Nckap5, Mgat5, Rab3gap1,
Mcm6, Cxcr4, Thsd7b, Pfkfb2, Gm29427, Dyrk3, Gm37954, ENSMUSG00000076287, Srgap2, Fam72a, Slc41a1, Blacat1, Klhdc8a, Lrrn2, Adora1, Ube2t, Ascl5, Gm26568, Gm24086, Lhx9, Ptgs2os2, Nmnat2, Dhx9, Gm29529, Rgs16,
Gm29282, Stx6, Acbd6, ENSMUSG00000101905, Cop1, Cacybp, 4933417C20Rik, Gm22357, Gm22489, Tex50, Dnm3, ENSMUSG00000066752, Prrc2c, Fmo1, F5, Gm16548, Creg1, ENSMUSG00000095752, Pbx1, Nos1ap, Olfml2b, ENSMUSG00000053925, ENSMUSG00000099119, Ppox, Ufc1,
Arhgap30, Kcnj10, Aim2, Rgs7, ENSMUSG00000094820, ENSMUSG00000103367, Hnrnpu, Gm38300, Gm37070, Itpkb, Mixl1, Srp9, Taf1a, C130074G19Rik, Gm37662, 5033404E19Rik, D1Pas1, Gm37912, Spata17, Gpatch2, Gm23153, ENSMUSG00000106474, Ppp2r5a, Ints7, Dtl,
ENSMUSG00000097416, Traf5, Gm26879, Gm10516, Gm37055, Kcnh1, Hhat, Sertad4, Gm15867, Mir205hg, Cd46, ENSMUSG00000099208, Ppp1r14c, Samd5, Shprh, ENSMUSG00000111888, Olig3, Pex7, Gm26581, Slc18b1, Moxd1, Med23, L3mbtl3, Themis, Rspo3,
Calhm5, Tspyl4, Marcks, ENSMUSG00000097742, Lama4, Wasf1, Cdc40, Mical1, ENSMUSG00000090708, Nr2e1, Sec63, F930017D23Rik, Gm47927, ENSMUSG00000075162, Popdc1, Sim1, Gm5040, Rfx6, Gm47580, Asf1a, Mcm9, Fam184a, Gm47970, Gm36595, Hsf2,
4930467K11Rik, Pkib, P4ha1, Pla2g12b, Mcu, ENSMUSG00000071280, Cdh23, Sgpl1, Pald1, ENSMUSG00000112058, Npffr1, Macroh2a2, Supv3l1, 4930507D05Rik, Ddx21, Gm47257, Dna2, Atoh7, Ado, ENSMUSG00000074999, 4930563J15Rik, Gm40685, ENSMUSG00000037747, Gm48023, Bicc1,
Rab36, Ddt, Gm2628, Gm35721, Col18a1, Adarb1, Gm47992, ENSMUSG00000055704, Casp14, Ptbp1, E130317F20Rik, Mir6910, Gm17134, Tmem259, ENSMUSG00000095615, Abca7, Midn, Apc2, ENSMUSG00000084658, Tcf3, Rexo1, Sf3a2, Plekhj1, Lingo3, Timm13,
Gadd45b, Gng7, Sgta, Mir3057, Fzr1, Smim24, S1pr4, Gna15, Gna11, Gm10778, Zfp938, Tdg, Eid3, Mterf2, Rtcb, Fbxo7, ENSMUSG00000097692, Timp3, Syn3, Nup37, Parpbp, Chpt1, ENSMUSG00000111919, ENSMUSG00000065005, Gas2l3,
Actr6, Bltp3b, Elk3, Mir7688, Lta4h, 2310039L15Rik, Mrpl42, Gm47671, Gm47708, 4930459C07Rik, Btg1, Atp2b1, Poc1b, Galnt4, Gm48768, LOC118567817, Cep290, Tmtc3, Rassf9, Gm36283, Gm22236, Bbs10, ENSMUSG00000112246, Phlda1, Trhde,
Ptprb, Gm26579, ENSMUSG00000112242, ENSMUSG00000112796, Helb, ENSMUSG00000112757, Wif1, Tbk1, Mirlet7i, ENSMUSG00000112237, Slc16a7, Gm47862, Lrig3, B4galnt1, Ddit3, ENSMUSG00000092384, LOC139637967, Coxfa4l2, ENSMUSG00000086499, Nab2, Zbtb39, Slc39a5, Smarcc2, Mir8105, Ormdl2,
Sarnp, Gm18755, Gal3st1, Tbc1d10a, Gm11961, Cabp7, Rasl10a, Pgam2, Camk2b, Ramp3, Gm11992, Sun3, Vwc2, Plek, Cnrip1, Etaa1, ENSMUSG00000086468, Gm12062, Vrk2, ENSMUSG00000068314, ENSMUSG00000081658, Chac2, Tlx3, Gm12116, Kcnip1,
Slit3, Nudcd2, Hmmr, Ccng1, Slu7, Pwwp2a, Nipal4, Cyfip2, Rasgef1c, Zfp879, Zfp354a, Msantd5, Platr20, Hnrnpab, Nhp2, Trappc2b, Sar1b, Jade2, Gm39822, Skp1, Zcchc10, Shroom1, Gm74490, Slc22a5, Slc22a21,
Pdlim4, Slc36a1, Sparc, Atox1, Glra1, Cfap144, Gm12258, Zfp39, ENSMUSG00000086063, Trim17, H2ac25, H2bc26, ENSMUSG00000106175, Wnt3a, Wnt9a, 1700007J10Rik, Nt5m, ENSMUSG00000085551, Srebf1, Gm12623, Top3a, Smcr8, Shmt1, Map2k3, Map2k3os,
Slc47a2, Pigl, Cenpv, ENSMUSG00000085748, ENSMUSG00000085762, Zfp287, Cdrt4, Cdrt4os2, Elac2, Myocd, Dnah9, Gm12296, Adprm, Sco1, Gm12305, Tmem107, Snord118, ENSMUSG00000088787, Kcnab3, Kcnab3os, Cyb5d1, Naa38, Kdm6b, Dnah2, Fxr2,
Sox15, Eif4a1, Fgf11, Tnk1, Slc25a11, Rnf167, Gm23226, Fbxo39, Spns2, Gm24143, Tax1bp3, Emc6, Mir6926, Hic1, Pitpna, Nxn, Slc6a4, Nsrp1, Mir423, Abhd15, Nufip2, Nek8, ENSMUSG00000064540, Rpl23a, ENSMUSG00000065676,
Slc13a2os, Sarm1, Nos2, Wsb1, Mir193a, Suz12, Adap2, Adap2os, Rhot1, Tmem132e, ENSMUSG00000065201, Cct6b, Zfp830, Nle1, ENSMUSG00000064856, AA465934, Pex12, Rasl10b, Taf15, E230016K23Rik, ENSMUSG00000081342, ENSMUSG00000085235, Hnf1b, Dusp14, Ca4,
Ppm1d, Tbx2, 2610027K06Rik, Tubd1, Rps6kb1, Wfikkn2, Abcc3, Epn3, Mycbpap, Rsad1, Chad, Samd14, Gm11513, Dlx3, Dlx4, ENSMUSG00000085992, Kat7, Gm11520, Phb1, Abi3, B4galnt2, Gm11535, Hoxb13, Hoxb4, Mir10a,
Hoxb2, Hoxb1, Pnpo, Gm11611, Epop, ENSMUSG00000085586, ENSMUSG00000093004, Mir6927, Psmb3, Neurod2, Grb7, Wipf2, Gjd3, Igfbp4, Tns4, Krt17, Hap1, Fkbp10, Vps25, Gm28156, ENSMUSG00000065944, Dhx8, Meox1, Pyy, Hrob,
Bloodlinc, Gpatch8, Adam11, Gfap, C1ql1, 2410004I01Rik, Nmt1, Plcd3, Acbd4, Fmnl1, Spata32, ENSMUSG00000085360, Wnt9b, Wnt3, ENSMUSG00000082706, Gm11639, Mrc2, Marchf10, Cyb561, Gm9910, ENSMUSG00000088702, Gm11712, ENSMUSG00000085245, Gm11670, Grin2c,
Ush1g, Otop2, Mrpl58, Mir3968, Slc25a19, Myo15b, H3f3b, Unk, Mrpl38, Foxj1, Ubald2, Rpl36-ps1, Gm16045, Gm11732, Gm34418, Tha1, Pgs1, Timp2, Cant1, C1qtnf1, Engase, Sgsh, Slc26a11, Endov, A930037H05Rik,
Npb, Cybc1, Zfp750, Pomc, Ubxn2a, Klhl29, Apob, Mycn, Ddx1, ENSMUSG00000113930, Cimip5, Kcnf1, ENSMUSG00000113570, Gm48667, Gm49929, ENSMUSG00000116606, ENSMUSG00000069755, 3110053B16Rik, Rnf144a, Mir6538, Trappc12, Gm48117, Bcap29, Prkar2b, Ccdc71l,
Efcab10, Atxn7l1os2, Hdac9, Snx13, Scin, Lsmem1, Gm17056, Dock4, Zfp277, Nova1, Prkd1, Scfd1, Ap4s1, Hectd1, Arhgap5, ENSMUSG00000064489, Npas3, Baz1a, Gm20403, Ppp2r3c, Prorp, Insm2, Ralgapa1, ENSMUSG00000046747, ENSMUSG00000092949,
Sfta3, Pax9, Foxa1, Ttc6, Clec14a, Gemin2, Pnn, Fbxo33, Klhl28, Rps29, ENSMUSG00000099021, ENSMUSG00000105788, ENSMUSG00000106279, Nemf, Trim9, ENSMUSG00000112945, Jkamp, L3hypdh, Rtn1, Lrrc9, Six6, Gm26709, Kcnh5, Sgpp1, Gpx2

Transcription factor: Klf5 (Kruppel-like transcription factor 5)
